ZNF205 (zinc finger protein 205)
Homo sapiens, ChEA3 tissue library, brain

Content: genes co-expressed with the factor in samples of this tissue

Co-expressed genes (300):
MAZ, FSCN1, EEF2, PRRC2A, AKT1, TMEM132A, PKN1, ARHGDIA, TRIM28, FADS2, CIC, IRF2BP1, PRKCSH, ATXN2L, STRN4, LLGL1, U2AF2, CNTFR, TSSK5P, BSG, B4GALNT4, FASN, GNB2, MIB2, TMEM259,
NEURL4, PLD3, SREBF2, BAG6, SCAF1, PLXNA1, RAB1B, AGRN, ANAPC2, CELF3, CAPN1, PITPNM1, RAB5C, BTBD2, INTS1, FBXL19, DBN1, SBF1, TESK1, LMF2, PPP1R9B, ATN1, NACC1, PODXL2, NUCB1,
GPAA1, GNB1, SGTA, ZNF358, CNIH2, ERF, RUSF1, SEMA6C, USP5, NFE2L1, TTYH3, MEGF8, PCBP4, APC2, PSMD3, CAMSAP3, TAOK2, PIK3R2, ARHGAP33, GANAB, FKBP8, GNAS, CACNG7, SF3A2, GRAMD1A,
SMG5, POLR2A, LRRC4B, GRK2, DDR1, PLPPR2, CLIP2, UBA1, ZC3H7B, ARFGAP1, H1-10, CADM4, SCRIB, HNRNPUL1, CD81, PRR12, PLXNB2, SH3BP5L, DAPK3, RING1, PLXNB1, GPC1, CLPTM1, EVI5L, PPAN-P2RY11,
SNRNP70, NDST1, DVL1, CIZ1, GDI1, CDK16, PALM, NLGN2, PTPRS, XAB2, PSAP, GRINA, JAG2, CCDC187, IGLON5, RAB11B, GPSM1, VSTM2L, BCL9L, RAI1, CDH24, ACAP3, GNAI2, MTA2, ZMIZ2,
TMEM63B, SGSM2, GIPC1, GALNT2, CDC42BPB, TUBB3, ACTN4, ARHGEF10L, BCL2L1, ZNF865, BCR, PNPLA6, SEPTIN9, NCOR2, PACS1, BAHCC1, RUSC2, ADAP1, OBSL1, SLC7A5, NYAP1, PFKL, VPS51, FZR1, FURIN,
USF2, PPP6R1, PRR36, BLTP2, HNRNPL, NUMA1, SEC61A1, APLP1, SDC3, MARCKSL1, ACADVL, L1CAM, USP19, PLEC, TRAF7, GPS1, SLC9A3, DNAJC5, RAVER1, ZNF512B, ARHGEF2, CNOT12, ATP6AP1, HGS, ABCA3,
WDR6, GSK3A, MLF2, KLC2, ADGRL1, EFNA2, UPF1, MTSS2, TEKTIP1, SRC, PLCG1, LMNB2, ARHGAP39, MAP1S, MAPK8IP1, CTXN1, DMPK, DGCR2, CELSR3, DCAF15, MAF1, CALR, MBOAT7, CARMIL3, AC213203.1,
FBRS, GRIK5, MGRN1, LDB1, HDAC5, SUN2, CTIF, ARF5, GPRIN1, RP11-708H21.1, PLPPR3, NRXN2, LMTK3, LRFN4, RIPOR1, KLHDC3, ZYX, SELENON, ATP13A2, PBX2, TLE5, TBKBP1, CHPF, GAL3ST2, GPR45,
INPPL1, CARM1, DCHS1, TBC1D9B, CDC37, OGFR, KCNQ2, RP11-958N24.1, SENP3, CAPNS1, SAMD14, DUSP8, CHERP, AP2B1, CTSD, RALGDS, CACNA1H, RAC3, CCAR2, PACS2, ABHD16B, OLFM2, PPP2R5B, NDOR1, P4HB,
CADM3, SCAP, MAP2K2, MATCAP1, MGAT4B, FBXW5, AKAP8L, PNPLA2, GDF1, ADGRB2, RPS6KA4, KDM5C, CENPB, PPP1R12C, ATXN7L3, SGSM3, SBNO2, RAPGEF1, TMEM184B, AP2A1, PTOV1, ARF1, ARVCF, ISY1-RAB43, SUPT5H,
CEP170B, FAM131C, FAM219A, PKD1P1, KHSRP, CELSR2, CICP14, HK1, PTPA, RIMS4, CERS1, AGAP3, APH1A, OPLAH, MED12, GIT1, TNPO2, REEP2, EIF4G1, TRPC4AP, SLC4A2, TBC1D17, LAMP1, HDAC10, KIF1A
